Organism: Drosophila melanogaster
Source: Gene Ontology annotations
Aspect: biological process
Evidence codes: IEA electronic annotation

Genes annotated directly (2):
- Irp-1A (Iron regulatory protein 1A): involved in, IEA
- Irp-1B (Iron regulatory protein 1B): involved in, IEA

Further genes annotated to more specific terms (9):
- CG3483 (uncharacterized protein)
- kdn (knockdown)
- ATPCL (ATP citrate lyase)
- Idh3g (Isocitrate dehydrogenase (NAD(+)) 3 non-catalytic subunit gamma)
- Idh (Isocitrate dehydrogenase)
- CG32026 (uncharacterized protein)
- Idh3a (Isocitrate dehydrogenase 3a)
- Idh3b (Isocitrate dehydrogenase 3b)
- CG7755 (uncharacterized protein)

GO term: tricarboxylic acid metabolic process
The chemical reactions and pathways involving dicarboxylic acids, any organic acid containing three carboxyl (COOH) groups or anions (COO-).
Identifier: GO:0072350
Synonyms: tricarboxylic acid metabolism
Parent terms: is a carboxylic acid metabolic process
Child terms with annotated genes: citrate metabolic process (2); isocitrate metabolic process (7)
